Organism: Mus musculus
Source: miEAA, miRWalk GO mature

microRNAs (19):
- mmu-miR-103-3p
- mmu-miR-128-3p
- mmu-miR-137-3p
- mmu-miR-149-5p
- mmu-miR-15a-5p
- mmu-miR-17-5p
- mmu-miR-181a-5p
- mmu-miR-223-3p
- mmu-miR-24-3p
- mmu-miR-297a-5p
- mmu-miR-301b-3p
- mmu-miR-30e-5p
- mmu-miR-324-3p
- mmu-miR-340-5p
- mmu-miR-34b-5p
- mmu-miR-425-5p
- mmu-miR-541-5p
- mmu-miR-758-3p
- mmu-miR-9-5p

microRNA set: GO0022011 myelination in peripheral nervous system
